Wnt signaling pathway involved in somitogenesis
Mus musculus, Gene Ontology annotations

The series of molecular signals initiated by binding of Wnt protein to a frizzled family receptor on the surface of the target cell and ending with a change in cell state that contributes to somitogenesis.

Identifier: GO:0090244
Synonyms: Wnt receptor signaling pathway involved in somitogenesis; Wnt receptor signalling; Wnt-activated signaling pathway involved in somitogenesis
Parent terms: is a Wnt signaling pathway; part of somitogenesis
Aspect: biological process
Evidence codes: IGI genetic interaction

Genes annotated directly (2):
- Dkk1 (dickkopf WNT signaling pathway inhibitor 1): acts upstream of or within, IGI with Sfrp2 (part of somitogenesis; occurs in head paraxial mesenchyme) PMID:18257070; IGI with Sfrp1 (part of somitogenesis; occurs in head paraxial mesenchyme) PMID:18257070
- Sfrp2 (secreted frizzled-related protein 2): acts upstream of or within, IGI with Dkk1 (part of somitogenesis; occurs in head paraxial mesenchyme) PMID:18257070; IGI with Sfrp1 (part of somitogenesis; occurs in head paraxial mesenchyme) PMID:18257070
